Organism: Xenopus tropicalis
Source: Alliance of Genome Resources disease annotations
Evidence codes: IEA electronic annotation

Associated genes (1):
- hspg2 (heparan sulfate proteoglycan 2): implicated via orthology, IEA based on HSPG2 (Hsa), Hspg2 (Mmu)

Disease: Silverman-Handmaker type dyssegmental dysplasia
An osteochondrodysplasia characterized by short-limbed dwarfism, anisospondyly, and neonatal lethality that has material basis in autosomal recessive inheritance of homozygous or compound heterozygous mutation in the gene encoding perlecan (HSPG2) on chromosome 1p36.
Identifier: DOID:0090032
Synonyms: anisospondylic camptomicromelic dwarfism; anisospondylic camptomicromelic dwarfism, Silverman-Handmaker type; DDSH; Dyssegmental dwarfism; Dyssegmental Dwarfism, Silverman-Handmaker Type; dyssegmental dysplasia
Parent terms: is a autosomal recessive disease; is a osteochondrodysplasia; is a Dwarfism
